Organism: Saccharomyces cerevisiae S288C
Source: Gene Ontology annotations
Aspect: biological process
Evidence codes: IEA electronic annotation

Genes annotated directly (2):
- MYO2 (myosin 2): involved in, IEA
- MYO4 (myosin 4): involved in, IEA

Further genes annotated to more specific terms (146):
- CDC48 (AAA family ATPase CDC48)
- TLG2 (t-SNARE syntaxin TLG2)
- VMA10 (H(+)-transporting V1 sector ATPase subunit G)
- RTN1 (Rtn1p)
- GET1 (GET complex subunit GET1)
- RVS161 (amphiphysin-like protein RVS161)
- VPS60 (Vps60p)
- VMA8 (H(+)-transporting V1 sector ATPase subunit D)
- VMA6 (H(+)-transporting V0 sector ATPase subunit d)
- HEH2 (Heh2p)
- ATG15 (triglyceride lipase ATG15)
- BRL1 (Brl1p)
- NEM1 (Nem1-Spo7 phosphatase catalytic subunit NEM1)
- YOP1 (Yop1p)
- PEP5 (tethering complex subunit PEP5)
- SRC1 (Src1p)
- EMC6 (Emc6p)
- SHE3 (She3p)
- EMC10 (Emc10p)
- SEC8 (exocyst subunit SEC8)
- BRR6 (Brr6p)
- GRH1 (Grh1p)
- SNF7 (ESCRT-III subunit protein SNF7)
- VMA4 (H(+)-transporting V1 sector ATPase subunit E)
- ERP3 (Erp3p)
- GET2 (GET complex subunit GET2)
- VMA3 (H(+)-transporting V0 sector ATPase subunit c)
- YPT10 (Rab family GTPase YPT10)
- ANY1 (Any1p)
- SEC22 (SNAP receptor SEC22)
- ERP6 (Erp6p)
- AIM25 (Aim25p)
- GEA2 (Arf family guanine nucleotide exchange factor GEA2)
- PRM3 (pheromone-regulated protein PRM3)
- VMA7 (H(+)-transporting V1 sector ATPase subunit F)
- RET2 (coatomer subunit delta)
- USE1 (SNAP receptor USE1)
- LNP1 (Lnp1p)
- GET3 (guanine nucleotide exchange factor GET3)
- GOS1 (Gos1p)
- YIP1 (transporter YIP1)
- STV1 (H(+)-transporting V0 sector ATPase subunit a)
- EMP24 (Emp24p)
- USO1 (Uso1p)
- DID4 (ESCRT-III subunit protein DID4)
- MVP1 (Mvp1p)
- YGR127W (uncharacterized protein)
- ERV25 (Erv25p)
- SFT1 (Sft1p)
- SWC3 (Swc3p)
- SCS2 (phosphatidylinositol-binding protein SCS2)
- ARV1 (sterol homeostasis protein ARV1)
- ATG9 (autophagy protein ATG9)
- TCB2 (tricalbin)
- EMC3 (ER membrane complex subunit EMC3)
- HSP12 (lipid-binding protein HSP12)
- VMA5 (H(+)-transporting V1 sector ATPase subunit C)
- NCE102 (Nce102p)
- YPT11 (Rab family GTPase YPT11)
- UFE1 (Ufe1p)
- EMC2 (Emc2p)
- SLY1 (syntaxin-binding protein)
- BUG1 (Bug1p)
- ERP1 (Erp1p)
- SEC18 (AAA family ATPase SEC18)
- SEC20 (Sec20p)
- SPO7 (Nem1-Spo7 phosphatase regulatory subunit SPO7)
- ECM30 (Ecm30p)
- VPS74 (Vps74p)
- RUD3 (Rud3p)
- COG1 (Golgi transport complex subunit COG1)
- SEC5 (exocyst subunit SEC5)
- PEP3 (tethering complex subunit PEP3)
- SAR1 (Arf family GTPase SAR1)
- YNR021W (uncharacterized protein)
- POM33 (nucleoporin POM33)
- DOP1 (Dop1p)
- VPS4 (AAA family ATPase VPS4)
- VPS20 (ESCRT-III subunit protein VPS20)
- DOA4 (ubiquitin-specific protease DOA4)
- ICE2 (Ice2p)
- VTI1 (v-SNARE protein VTI1)
- YGR026W (uncharacterized protein)
- SNC2 (SNAP receptor SNC2)
- VPS13 (membrane morphogenesis protein VPS13)
- BLI1 (Bli1p)
- SEY1 (dynamin-like GTPase SEY1)
- VMA2 (H(+)-transporting V1 sector ATPase subunit B)
- GYP8 (GTPase-activating protein GYP8)
- SEC3 (GTP-Rho binding exocyst subunit SEC3)
- MDY2 (Mdy2p)
- VOA1 (Voa1p)
- KXD1 (Kxd1p)
- SEC17 (alpha-soluble NSF attachment protein SEC17)
- IST2 (Ist2p)
- VPS24 (ESCRT-III subunit protein VPS24)
- GET4 (protein GET4)
- VMA11 (H(+)-transporting V0 sector ATPase subunit c')
- UIP4 (Uip4p)
- LSB6 (1-phosphatidylinositol 4-kinase LSB6)
- CDC42 (Rho family GTPase CDC42)
- SNC1 (SNAP receptor SNC1)
- SWA2 (auxilin-like protein SWA2)
- HOR7 (Hor7p)
- TLG1 (Tlg1p)
- ERV29 (protein ERV29)
- BET1 (Bet1p)
- KAR5 (Kar5p)
- TCB1 (tricalbin)
- CNL1 (Cnl1p)
- ERP4 (Erp4p)
- BOS1 (Bos1p)
- BLS1 (Bls1p)
- COG6 (Golgi transport complex subunit COG6)
- YPR170W-B (uncharacterized protein)
- RTN2 (Rtn2p)
- BFR1 (Bfr1p)
- VAB2 (Vab2p)
- VMA9 (H(+)-transporting V0 sector ATPase subunit e)
- YKT6 (palmitoyltransferase YKT6)
- SHS1 (septin SHS1)
- TCB3 (Tcb3p)
- HER2 (glutamyl-tRNA(Gln) amidotransferase subunit HER2)
- VMA13 (H(+)-transporting V1 sector ATPase subunit H)
- EPO1 (Epo1p)
- ERP5 (Erp5p)
- APQ12 (Apq12p)
- PER33 (Per33p)
- CHM7 (phosphatidic acid-binding protein CHM7)
- RVS167 (amphiphysin)
- YPT52 (Rab family GTPase YPT52)
- SCS22 (phospholipid metabolism-regulating protein SCS22)
- SED5 (t-SNARE syntaxin)
- VPS3 (CORVET complex subunit VPS3)
- HER1 (Her1p)
- EMC5 (Emc5p)
- VPS21 (Rab family GTPase VPS21)
- VMA16 (H(+)-transporting V0 sector ATPase subunit c'')
- BRO1 (Bro1p)
- VPS8 (CORVET complex membrane-binding subunit VPS8)
- EMC1 (Emc1p)
- EMC4 (chaperone EMC4)
- SNN1 (Snn1p)
- POR1 (porin POR1)
- ERP2 (Erp2p)
- VMA1 (H(+)-transporting V1 sector ATPase subunit A)

GO term: endomembrane system organization
A process that is carried out at the cellular level which results in the assembly, arrangement of constituent parts, or disassembly of the endomembrane system.
Identifier: GO:0010256
Synonyms: endomembrane organization; endomembrane system organisation
Parent terms: is a cellular component organization
Child terms with annotated genes: nuclear envelope organization (17); plasma membrane organization (15); endoplasmic reticulum organization (47); Golgi organization (41); endosome organization (37); secretory granule organization (1)
